medium-chain fatty acid omega-hydroxylase activity
Homo sapiens, Gene Ontology annotations

Catalysis of the reaction: an omega-methyl-medium-chain fatty acid + O2 + reduced [NADPH--hemoprotein reductase] = an omega-hydroxy-medium-chain fatty acid + H+ + H2O + oxidized [NADPH--hemoprotein reductase]. A medium-chain fatty acid has an aliphatic tail containing 6 to 12 carbons.

Identifier: GO:0140981
Parent terms: is a fatty acid omega-hydroxylase activity
Aspect: molecular function
Evidence codes: IDA direct assay; IEA electronic annotation; ISS sequence or structural similarity

Genes annotated directly (5):
- CYP4A11 (cytochrome P450 family 4 subfamily A member 11): enables, IEA
- CYP4A22 (cytochrome P450 family 4 subfamily A member 22): enables, IDA PMID:10860550
- CYP4F11 (cytochrome P450 family 4 subfamily F member 11): enables, IEA
- CYP4B1 (cytochrome P450 family 4 subfamily B member 1): enables, ISS; IEA
- CYP4V2 (cytochrome P450 family 4 subfamily V member 2): enables, IEA
